Organism: Mus musculus
Source: miEAA, GO Annotations indirect mature

microRNAs (21):
- mmu-miR-425-5p
- mmu-miR-16-5p
- mmu-miR-223-3p
- mmu-miR-362-5p
- mmu-miR-181a-5p
- mmu-miR-152-3p
- mmu-miR-340-5p
- mmu-miR-362-3p
- mmu-miR-9-5p
- mmu-miR-26a-5p
- mmu-miR-1960
- mmu-miR-329-3p
- mmu-miR-5101
- mmu-miR-126a-5p
- mmu-miR-1894-5p
- mmu-miR-148a-3p
- mmu-miR-15a-5p
- mmu-miR-677-5p
- mmu-miR-148b-3p
- mmu-miR-124-3p
- mmu-miR-7b-5p

microRNA set: maintenance of postsynaptic specialization structure (GO:0098880)
